Organism: Homo sapiens
Source: miEAA, NPInter mature

microRNAs (1):
- hsa-miR-196b-3p

microRNA set: VWA5B2
